Organism: Homo sapiens
Source: MSigDB 2026.2.Hs, GO biological process

Members (6):
- HCN1 (hyperpolarization activated cyclic nucleotide gated potassium channel 1)
- BIN1 (bridging integrator 1)
- NPY2R (neuropeptide Y receptor Y2)
- CHRNB2 (cholinergic receptor nicotinic beta 2 subunit)
- CNR2 (cannabinoid receptor 2)
- SUMO1 (small ubiquitin like modifier 1)

Gene set: GOBP_NEGATIVE_REGULATION_OF_ACTION_POTENTIAL
negative regulation of action potential
Exact source: GO:0045759
